# MP_DECREASED_MAST_CELL_DEGRANULATION

Organism: Mus musculus
Source: MSigDB 2026.2.Mm, Mammalian Phenotype Ontology

reduction in the exocytosis of secretory granules containing preformed mediators such as histamine, serotonin, and neutral proteases by a mast cell

Members (18):
- Vamp8 (vesicle-associated membrane protein 8)
- Gab2 (growth factor receptor bound protein 2-associated protein 2)
- Trib3 (tribbles pseudokinase 3)
- Pla2g3 (phospholipase A2, group III)
- Ptgdr (prostaglandin D receptor)
- Mir142 (microRNA 142)
- Stxbp2 (syntaxin binding protein 2)
- Adora3 (adenosine A3 receptor)
- Mrgprb2 (MAS-related GPR, member B2)
- Stim1 (stromal interaction molecule 1)
- Fcgr3 (Fc receptor, IgG, low affinity III)
- Ndst2 (N-deacetylase/N-sulfotransferase (heparan glucosaminyl) 2)
- Milr1 (mast cell immunoglobulin like receptor 1)
- Ptgds (prostaglandin D2 synthase (brain))
- Rhoh (ras homolog family member H)
- Pak1 (p21 (RAC1) activated kinase 1)
- Ptprc (protein tyrosine phosphatase receptor type C)
- Kit (Kit proto-oncogene receptor tyrosine kinase)

Exact source: MP:0008765
